Organism: Mus musculus
Source: Alliance of Genome Resources curated wild-type expression (part 4 of 4)
Aspect: anatomical structure
Further genes annotated only to more specific terms: 3197

Genes expressed here, continued:
- Ruvbl2: (TS15, RNA in situ) PMID:20059953; (TS19, RNA in situ) PMID:20059953; 1 more
- Rwdd2b: (TS22, RNA in situ) PMID:10729227; (TS21, RNA in situ) PMID:10729227; 2 more
- Rxrb: (TS22, western) PMID:18393306
- Rxrg: (TS23, RNA in situ) PMID:21267068
- S100b: (TS22, RNA in situ) PMID:12466854
- S1pr1: (TS20, RNA in situ) PMID:18924241; (TS19, RNA in situ) PMID:18924241
- S1pr2: (TS20, RNA in situ) PMID:18924241; (TS17, RNA in situ) PMID:18924241
- S1pr3: (TS19, RNA in situ) PMID:18924241; (TS17, RNA in situ) PMID:18924241; 1 more
- S1pr4: (TS19, RNA in situ) PMID:18924241
- S1pr5: (TS19, RNA in situ) PMID:18924241
- Sall1: (TS17, RNA in situ) PMID:11231076; (TS21, RNA in situ) PMID:11231076; 3 more
- Sall3: (TS16, RNA in situ) PMID:11231076; (TS15, RNA in situ) PMID:20059953
- Sall4: (TS19, RNA in situ) PMID:20059953; (TS15, RNA in situ) PMID:20059953; 2 more
- Samd1: (TS22, RT-PCR) PMID:36810619; (TS20, RT-PCR) PMID:36810619
- Samsn1: (TS17, RNA in situ) PMID:12466854
- Sap18: (TS15, RNA in situ) PMID:20059953; (TS19, RNA in situ) PMID:20059953; 1 more
- Sar1a: (TS23, RNA in situ) PMID:21267068
- Sarnp: (TS19, RNA in situ) PMID:20059953; (TS17, RNA in situ) PMID:20059953
- Satb1: (TS19, RNA in situ) PMID:20059953
- Sbf2: (TS20, RNA in situ) PMID:16750429; (TS18, RNA in situ) PMID:16750429; 2 more
- Scaf4: (TS22, RNA in situ) PMID:12466854; (TS17, RNA in situ) PMID:12466854
- Sclt1: (TS17, knock-in reporter) PMID:36407107
- Scmh1: (TS15, RNA in situ) PMID:20059953; (TS19, RNA in situ) PMID:20059953; 1 more
- Scrib: (TS17, RNA in situ) PMID:12499390
- Scube1: (TS17, RNA in situ) PMID:11087664
- Scube3: (TS15, knock-in reporter) PMID:20957652; (TS23, RNA in situ) PMID:17258941; 2 more
- Scx: (TS17, RNA in situ) PMID:7729571; (TS17, RNA in situ) PMID:12168674; 1 more
- Sdc1: (TS22, northern) PMID:11357198; (TS20, northern) PMID:11357198; 1 more
- Sdc3: (TS21, immunohistochemistry) PMID:11357198; (TS20, northern) PMID:11357198; 2 more
- Sdr42e1: (TS23, RNA in situ) PMID:21267068
- Selenon: (TS17, RNA in situ) PMID:19698141; (TS19, RNA in situ) PMID:19698141
- Sem1: (TS19, RT-PCR) PMID:22914741
- Sema3a: (TS17, RNA in situ) PMID:8817451; (TS23, RNA in situ) PMID:8817451; 3 more
- Sema5a: (TS23, RNA in situ) PMID:8817451; (TS16, RNA in situ) PMID:8817451; 2 more
- Septin9: (TS17, RNA in situ) PMID:12039034
- Serpine2: (TS15, RNA in situ) PMID:9102311
- Serpinf1: (TS17, immunohistochemistry) PMID:31028961; (TS23, RNA in situ) PMID:21267068
- Sertad1: (TS19, RNA in situ) PMID:20059953
- Set: (TS15, RNA in situ) PMID:15703188
- Setd4: (TS17, RNA in situ) PMID:12466854; (TS22, RNA in situ) PMID:12466854
- Sf1: (TS15, RNA in situ) PMID:20059953; (TS19, RNA in situ) PMID:20059953
- Sf3b1: (TS17, RNA in situ) PMID:11252167
- Sf3b4 (splicing factor 3b, subunit 4): (TS17, RT-PCR) PMID:31900962; (TS18, RNA in situ) PMID:9097020
- Sfi1: (TS23, RNA in situ) PMID:21267068
- Sgf29: (TS17, RNA in situ) PMID:20059953
- Sgo1: (TS17, knock-in reporter) PMID:28465207
- Sh3bgr: (TS22, RNA in situ) PMID:12466854
- Sharpin: (TS21, RT-PCR) PMID:20956555
- Shh: (TS15, RNA in situ) PMID:17911046; (TS15, RNA in situ) PMID:9152009; 19 more
- Shisa2: (TS19, RNA in situ) PMID:16773659
- Shox2: (TS17, RNA in situ) PMID:23575226; (TS19, RNA in situ) PMID:10749976; 4 more
- Sigmar1: (TS20, RNA in situ) PMID:14622179
- Sik1: (TS15, RNA in situ) PMID:12466855; (TS17, RNA in situ) PMID:12466854
- Sim2: (TS17, RNA in situ) PMID:12466854; (TS22, RNA in situ) PMID:12466854
- Sirt3: (TS19, RNA in situ) PMID:20059953
- Six1: (TS19, RNA in situ) PMID:20059953; (TS17, knock-in reporter) PMID:12834866; 1 more
- Six2: (TS19, RNA in situ) PMID:18570229
- Six3: (TS17, RNA in situ) PMID:20059953; (TS15, RNA in situ) PMID:20059953
- Six5: (TS20, RT-PCR) PMID:9158137
- Skida1: (TS23, RNA in situ) PMID:21267068
- Skil: (TS17, RNA in situ) PMID:20059953; (TS19, RNA in situ) PMID:20059953; 1 more
- Skp1: (TS19, RT-PCR) PMID:9021147
- Slbp (stem-loop binding protein): (TS23, RNA in situ) PMID:21267068
- Slc13a1: (TS23, RNA in situ) PMID:21267068
- Slc19a1: (TS15, RNA in situ) PMID:12466855; (TS17, RNA in situ) PMID:12466854; 1 more
- Slc25a13: (TS17, RNA in situ) PMID:10610724; (TS19, RT-PCR) PMID:22914741; 1 more
- Slc26a2: (TS23, RNA in situ) PMID:21267068; (TS22, RNA in situ) PMID:26077908
- Slc2a3: (TS21, RNA in situ) PMID:10965149
- Slc35a3: (TS26, RT-PCR) PMID:37053259
- Slc5a3: (TS17, RNA in situ) PMID:12466854
- Slc67a1: (TS22, northern) PMID:9499412
- Slit2: (TS17, RNA in situ) PMID:10349621
- Slit3 (slit guidance ligand 3): (TS22, RNA in situ) PMID:10349621
- Slk (STE20-like kinase): (TS20, knock-in reporter) PMID:24868594
- Slx9: (TS17, RNA in situ) PMID:12466854; (TS22, RNA in situ) PMID:12466854
- Smad1: (TS19, RT-PCR) PMID:18087045
- Smad3 (SMAD family member 3): (TS19, RNA in situ) PMID:20059953; (TS17, RNA in situ) PMID:20059953
- Smad4: (TS19, RT-PCR) PMID:18087045
- Smad5: (TS19, RT-PCR) PMID:18087045
- Smad6: (TS15, RNA in situ) PMID:20059953
- Smarca1: (TS19, RNA in situ) PMID:20059953
- Smarca4: (TS15, RNA in situ) PMID:20059953; (TS19, RNA in situ) PMID:20059953; 1 more
- Smarcad1: (TS20, RNA in situ) PMID:1283314
- Smarcb1: (TS15, RNA in situ) PMID:20059953; (TS19, RNA in situ) PMID:20059953
- Smarce1: (TS19, RNA in situ) PMID:20059953; (TS17, RNA in situ) PMID:20059953; 1 more
- Smim11: (TS17, RNA in situ) PMID:12466854; (TS22, RNA in situ) PMID:12466854
- Smo: (TS20, immunohistochemistry) PMID:34486668
- Smtn: (TS23, RNA in situ) PMID:21267068
- Snai1: (TS17, RNA in situ) PMID:20059953; (TS19, RNA in situ) PMID:20059953; 1 more
- Snai2: (TS17, RNA in situ) PMID:20059953; (TS15, RNA in situ) PMID:20059953; 3 more
- Snap91: (TS23, RNA in situ) PMID:21267068
- Snapc2: (TS19, RNA in situ) PMID:20059953
- Snd1: (TS15, RNA in situ) PMID:20059953; (TS17, RNA in situ) PMID:20059953; 2 more
- Sned1: (TS21, knock-in reporter) PMID:33012048
- Snf8: (TS17, RT-PCR) PMID:37573008; (TS19, RT-PCR) PMID:37573008
- Snrpb: (TS19, RNA in situ) PMID:20059953; (TS15, RNA in situ) PMID:20059953; 1 more
- Snw1: (TS15, RNA in situ) PMID:20059953
- Snx19: (TS19, RNA in situ) PMID:19877062
- Snx3: (TS17, RNA in situ) PMID:20817026; (TS15, RNA in situ) PMID:20817026
- Sod1: (TS17, RNA in situ) PMID:12466854
- Son: (TS17, RNA in situ) PMID:12466854; (TS22, RNA in situ) PMID:12466854
- Sorbs3: (TS17, RNA in situ) PMID:11472845
- Sox11: (TS15, knock-in reporter) PMID:15254231; (TS17, knock-in reporter) PMID:15254231; 2 more
- Sox13: (TS19, RNA in situ) PMID:20059953
- Sox18: (TS19, RNA in situ) PMID:20059953
- Sox2: (TS19, RNA in situ) PMID:20059953
- Sox3: (TS19, RNase protection) PMID:8625802
- Sox4: (TS17, RNA in situ) PMID:10925158
- Sox6: (TS19, RT-PCR) PMID:28169396; (TS17, RNA in situ) PMID:20059953; 1 more
- Sox8 (SRY (sex determining region Y)-box 8): (TS21, RT-PCR) PMID:10684944; (TS17, RNA in situ) PMID:10684944
- Sox9 (SRY (sex determining region Y)-box 9): (TS26, RT-PCR) PMID:22046352; (TS19, northern) PMID:10072439; 9 more
- Sp1: (TS21, RNase protection) PMID:1989904
- Sp4 (trans-acting transcription factor 4): (TS19, RNA in situ) PMID:20059953
- Sp5: (TS19, RNA in situ) PMID:20059953; (TS18, RNA in situ) PMID:11071760
- Sp7: (TS19, RNA in situ) PMID:20059953
- Spag5: (TS22, RNA in situ) PMID:23351521; (TS20, RNA in situ) PMID:23351521
- Sparcl1: (TS16, RNA in situ) PMID:9732554
- Spata6: (TS15, RNA in situ) PMID:12771232; (TS17, RNA in situ) PMID:12771232
- Spatc1l: (TS22, RNA in situ) PMID:12466854
- Specc1l: (TS15, RNA in situ) PMID:21703590; (TS17, RNA in situ) PMID:21703590
- Spi1: (TS20, RNA in situ) PMID:10381505
- Spp1: (TS28, RT-PCR) PMID:22046352; (TS20, RT-PCR) PMID:22046352; 3 more
- Spry2: (TS16, RNA in situ) PMID:11960706; (TS20, RNA in situ) PMID:11960706; 1 more
- Spry4: (TS17, RNA in situ) PMID:10330503; (TS15, RNA in situ) PMID:10330503
- Sqstm1: (TS15, RNA in situ) PMID:20059953; (TS19, RNA in situ) PMID:20059953
- Srd5a3: (TS20, knock-in reporter) PMID:20637498; (TS17, knock-in reporter) PMID:20637498
- Srebf2: (TS15, RNA in situ) PMID:20059953; (TS19, RNA in situ) PMID:20059953
- Srsf10: (TS15, RNA in situ) PMID:20059953; (TS23, RNA in situ) PMID:21267068; 2 more
- Srsf5: (TS19, RNA in situ) PMID:20059953; (TS15, RNA in situ) PMID:20059953; 1 more
- Ssbp2: (TS19, RNA in situ) PMID:20059953; (TS17, RNA in situ) PMID:20059953; 1 more
- Ssbp3: (TS15, RNA in situ) PMID:20059953
- Ssbp4: (TS17, RNA in situ) PMID:20059953
- Stambpl1: (TS23, RNA in situ) PMID:21267068
- Stc1: (TS23, RNA in situ) PMID:21267068
- Stk36: (TS21, RNA in situ) PMID:10806483
- Stk40: (TS21, western) PMID:31092598
- Strap: (TS17, RNA in situ) PMID:20059953; (TS15, RNA in situ) PMID:20059953; 1 more
- Strm: (TS19, RNA in situ) PMID:20059953
- Strn4 (striatin, calmodulin binding protein 4): (TS23, RNA in situ) PMID:21267068
- Stx18: (TS23, RNA in situ) PMID:21267068
- Sub1: (TS15, RNA in situ) PMID:20059953; (TS17, RNA in situ) PMID:20059953; 1 more
- Sufu: (TS18, RNA in situ) PMID:10920228; (TS20, RNA in situ) PMID:10920228; 1 more
- Sumo1: (TS19, RNA in situ) PMID:21931855; (TS15, RNA in situ) PMID:21931855; 1 more
- Sumo2: (TS17, RNA in situ) PMID:21931855; (TS19, RNA in situ) PMID:21931855; 1 more
- Sumo3: (TS17, RNA in situ) PMID:12466854
- Supt16: (TS17, RNA in situ) PMID:20059953; (TS19, RNA in situ) PMID:20059953; 1 more
- Suz12: (TS17, RNA in situ) PMID:24711647
- Syt1: (TS23, RNA in situ) PMID:21267068
- Taf1: (TS17, RNA in situ) PMID:20059953; (TS15, RNA in situ) PMID:20059953; 1 more
- Taf10: (TS19, RNA in situ) PMID:20059953; (TS15, RNA in situ) PMID:20059953
- Taf12: (TS15, RNA in situ) PMID:20059953; (TS17, RNA in situ) PMID:20059953; 1 more
- Taf1b: (TS19, RNA in situ) PMID:20059953
- Taf1c: (TS19, RNA in situ) PMID:20059953
- Taf9: (TS17, RNA in situ) PMID:20059953; (TS15, RNA in situ) PMID:20059953
- Tal1 (T cell acute lymphocytic leukemia 1): (TS19, RNA in situ) PMID:20059953
- Tango2: (TS23, RNA in situ) PMID:8268909
- Tardbp: (TS19, RNA in situ) PMID:20059953
- Tbp: (TS15, RNA in situ) PMID:20059953; (TS17, RNA in situ) PMID:20059953
- Tbx1: (TS20, knock-in reporter) PMID:18816853; (TS20, RNA in situ) PMID:18816853; 2 more
- Tbx18: (TS19, RNA in situ) PMID:20059953; (TS22, knock-in reporter) PMID:24016759; 3 more
- Tbx2 (T-box 2): (TS17, RNA in situ) PMID:20059953; (TS19, RNA in situ) PMID:20059953; 2 more
- Tbx3: (TS15, RNA in situ) PMID:20059953; (TS17, RNA in situ) PMID:20059953; 2 more
- Tbx4: (TS15, RNA in situ) PMID:20059953; (TS19, RNA in situ) PMID:20059953; 1 more
- Tbx5: (TS15, RNA in situ) PMID:20059953; (TS19, RNA in situ) PMID:20059953; 1 more
- Tceal8: (TS17, RNA in situ) PMID:20059953
- Tcf12: (TS15, RNA in situ) PMID:20059953; (TS19, RNA in situ) PMID:20059953; 1 more
- Tcf15: (TS17, RNA in situ) PMID:7729571
- Tcf19: (TS19, RNA in situ) PMID:20059953; (TS17, RNA in situ) PMID:20059953
- Tcf21: (TS28, northern) PMID:9545526
- Tcf3: (TS19, RNA in situ) PMID:20059953
- Tcf7: (TS17, RNA in situ) PMID:20059953; (TS15, RNA in situ) PMID:20059953
- Tcf7l1: (TS19, RNA in situ) PMID:20059953
- Tcf7l2: (TS19, RNA in situ) PMID:9784592
- Tcirg1: (TS15, RNA in situ) PMID:11393791
- Tcof1: (TS16, RNA in situ) PMID:9158147
- Tctn1: (TS15, knock-in reporter) PMID:16357211
- Tdp2: (TS19, RNA in situ) PMID:20059953
- Tead1 (TEA domain family member 1): (TS19, RNA in situ) PMID:20059953
- Tead2 (TEA domain family member 2): (TS23, RNA in situ) PMID:21267068; (TS17, RNA in situ) PMID:20059953; 1 more
- Tead3: (TS19, RNA in situ) PMID:20059953
- Tec: (TS24, RNase protection) PMID:10343129
- Tenm3: (TS15, RNA in situ) PMID:12915301
- Tert: (TS18, RNA in situ) PMID:9724727
- Tfam: (TS17, RNA in situ) PMID:20059953
- Tfap2a: (TS17, RNA in situ) PMID:20059953; (TS21, RNA in situ) PMID:12711551; 4 more
- Tfap2b: (TS20, RNA in situ) PMID:17911046; (TS21, RNA in situ) PMID:12711551; 5 more
- Tfap2c: (TS19, RNA in situ) PMID:20510229
- Tfap2d: (TS19, RNA in situ) PMID:20059953
- Tfb2m (transcription factor B2, mitochondrial): (TS23, RNA in situ) PMID:21267068
- Tfcp2l1: (TS19, RNA in situ) PMID:20059953
- Tfdp1: (TS19, RNA in situ) PMID:20059953
- Tfdp2: (TS19, RNA in situ) PMID:20059953; (TS17, RNA in situ) PMID:20059953
- Tfe3: (TS19, RNA in situ) PMID:20059953
- Tff1: (TS17, RNA in situ) PMID:12466854
- Tfg: (TS18, RNA in situ) PMID:10092511
- Tfpi2: (TS24, northern) PMID:8945635
- Tgfb2: (TS20, RNA in situ) PMID:1707784; (TS24, RNA in situ) PMID:1707784
- Tgfb3: (TS26, northern) PMID:2206556; (TS24, RNA in situ) PMID:1707784
- Thbs1: (TS25, RNase protection) PMID:8400410; (TS26, RNase protection) PMID:8400410; 7 more
- Thbs2: (TS26, RNase protection) PMID:8400410; (TS23, RNase protection) PMID:8400410; 4 more
- Thbs3: (TS26, RNase protection) PMID:8400410; (TS24, RNase protection) PMID:8400410; 7 more
- Thbs4: (TS23, RNA in situ) PMID:21267068
- Thrap3: (TS19, RNA in situ) PMID:20059953; (TS17, RNA in situ) PMID:20059953; 1 more
- Thrb: (TS19, RNA in situ) PMID:20059953; (TS23, RT-PCR) PMID:9048636; 1 more
- Tiam1: (TS17, RNA in situ) PMID:12466854
- Timp2: (TS20, northern) PMID:11052264; (TS24, northern) PMID:11052264; 3 more
- Timp3: (TS20, northern) PMID:11052264; (TS26, northern) PMID:11052264; 4 more
- Tle1: (TS19, RNA in situ) PMID:20059953
- Tle2: (TS19, RNA in situ) PMID:20059953
- Tle3: (TS19, RNA in situ) PMID:20059953; (TS17, RNA in situ) PMID:20059953; 1 more
- Tle4: (TS17, RNA in situ) PMID:7490078; (TS19, RNA in situ) PMID:20059953
- Tle5: (TS19, RNA in situ) PMID:20059953
- Tln1: (TS23, RNA in situ) PMID:21267068
- Tlx3: (TS19, RNA in situ) PMID:20059953
- Tmem121: (TS15, RNA in situ) PMID:12204283
- Tmem158: (TS19, RNA in situ) PMID:16964279; (TS17, RNA in situ) PMID:16964279
- Tmem163: (TS17, RNA in situ) PMID:16870172
- Tmem184a: (TS28, RT-PCR) PMID:17616727
- Tmem204 (transmembrane protein 204): (TS24, RNA in situ) PMID:20439428
- Tmem50b: (TS17, RNA in situ) PMID:12466854; (TS15, RNA in situ) PMID:12466855
- Tmpo (thymopoietin): (TS19, RNA in situ) PMID:20059953; (TS17, RNA in situ) PMID:20059953; 1 more
- Tmprss15: (TS22, RNA in situ) PMID:12466854
- Tmprss3: (TS17, RNA in situ) PMID:12466854; (TS22, RNA in situ) PMID:12466854
- Tmsb10: (TS20, RNA in situ) PMID:8925915
- Tnc: (TS25, immunohistochemistry) PMID:8601035; (TS20, immunohistochemistry) PMID:8601035
- Tnfrsf19: (TS20, RNA in situ) PMID:12972005
- Tnfrsf22: (TS22, RT-PCR) PMID:12102730; (TS20, RT-PCR) PMID:12102730
- Tnfrsf23: (TS20, RT-PCR) PMID:12102730; (TS22, RT-PCR) PMID:12102730
- Tnip1: (TS24, western) PMID:29203883
- Tnmd: (TS20, RNA in situ) PMID:29453333
- Tnni1: (TS23, RNA in situ) PMID:21267068
- Tnni2: (TS23, RNA in situ) PMID:21267068
- Tnnt3: (TS23, RNA in situ) PMID:21267068
- Tob1 (transducer of ErbB-2.1): (TS17, RNA in situ) PMID:20059953
- Tox3 (TOX high mobility group box family member 3): (TS19, RNA in situ) PMID:20059953
- Traf4: (TS17, RNA in situ) PMID:9507120
- Trappc10: (TS17, RNA in situ) PMID:12466854
- Trerf1: (TS19, RNA in situ) PMID:20059953
- Trim28: (TS17, RNA in situ) PMID:20059953; (TS15, RNA in situ) PMID:20059953; 1 more
- Trim30a: (TS19, RNA in situ) PMID:20059953
- Trim71: (TS20, knock-in reporter) PMID:25883935; (TS17, knock-in reporter) PMID:25883935
- Trip13 (thyroid hormone receptor interactor 13): (TS17, RNA in situ) PMID:20059953; (TS19, RNA in situ) PMID:20059953
- Trip6: (TS19, RNA in situ) PMID:20059953
- Tro (trophinin): (TS17, RNA in situ) PMID:12533789
- Trp53: (TS15, RNA in situ) PMID:20059953; (TS17, RNA in situ) PMID:20059953; 1 more
- Trp53bp2: (TS19, RT-PCR) PMID:9021147
- Trpc3: (TS19, RNA in situ) PMID:20059953
- Trpm2: (TS22, northern) PMID:8026071; (TS17, RNA in situ) PMID:12466854; 1 more
- Trps1: (TS21, RNA in situ) PMID:18054290; (TS22, RNA in situ) PMID:18054290; 4 more
- Trpv4: (TS20, knock-in reporter) PMID:33620083
- Tsc22d1: (TS19, RNA in situ) PMID:20059953
- Tsc22d3: (TS19, RNA in situ) PMID:20059953
- Tsg101: (TS19, RNA in situ) PMID:20059953
- Tshz1: (TS17, RNA in situ) PMID:20059953; (TS18, RNA in situ) PMID:10704881; 1 more
- Tsnax: (TS23, RNA in situ) PMID:21267068
- Tspear: (TS17, RNA in situ) PMID:12466854
- Ttc21b: (TS15, RNA in situ) PMID:19732765
- Ttc3: (TS17, RNA in situ) PMID:12466854
- Tubb3: (TS21, immunohistochemistry) PMID:32414840; (TS22, immunohistochemistry) PMID:32414840
- Tubb5 (tubulin, beta 5 class I): (TS17, RNA in situ) PMID:12533789
- Twist1: (TS19, RT-PCR) PMID:22442009; (TS20, RNA in situ) PMID:8573722; 6 more
- Twist2: (TS17, RNA in situ) PMID:20059953; (TS15, RNA in situ) PMID:20059953; 1 more
- Twsg1: (TS17, RNA in situ) PMID:15843411
- Tyms: (TS23, RNA in situ) PMID:21267068
- U2af1: (TS17, RNA in situ) PMID:12466854
- Uba2: (TS15, RNA in situ) PMID:21931855; (TS17, RNA in situ) PMID:21931855; 1 more
- Uba3 (ubiquitin-like modifier activating enzyme 3): (TS19, RNA in situ) PMID:20059953
- Ubash3a: (TS22, RNA in situ) PMID:12466854
- Ube2e1 (ubiquitin-conjugating enzyme E2E 1): (TS17, RNA in situ) PMID:22783725
- Ube2g2: (TS17, RNA in situ) PMID:12466854; (TS22, RNA in situ) PMID:12466854
- Ubn1: (TS19, RNA in situ) PMID:20059953
- Ubp1: (TS17, RNA in situ) PMID:20059953
- Ubtf: (TS19, RNA in situ) PMID:20059953
- Ucma: (TS27, northern) PMID:17707622
- Ucp2 (uncoupling protein 2 (mitochondrial, proton carrier)): (TS23, northern) PMID:9559644
- Ufd1: (TS17, RNA in situ) PMID:10625532; (TS15, RNA in situ) PMID:11578863; 2 more
- Ugp2: (TS19, RNA in situ) PMID:20059953
- Uhrf1: (TS17, RNA in situ) PMID:20059953; (TS19, RNA in situ) PMID:20059953; 1 more
- Umodl1 (uromodulin-like 1): (TS17, RNA in situ) PMID:12466854
- Unc45a: (TS23, RNA in situ) PMID:21267068
- Unc5c: (TS19, RNA in situ) PMID:12351186
- Unc5d: (TS19, RNA in situ) PMID:12351186
- Urb1: (TS17, RNA in situ) PMID:12466854; (TS22, RNA in situ) PMID:12466854
- Usf1: (TS19, RNA in situ) PMID:20059953
- Usp16: (TS17, RNA in situ) PMID:12466854
- Usp25: (TS17, RNA in situ) PMID:12466854
- Usp9x: (TS19, RNA in situ) PMID:9178254; (TS17, RNA in situ) PMID:9178254
- Utp6 (UTP6 small subunit processome component): (TS19, RNA in situ) PMID:24711647; (TS17, RNA in situ) PMID:24711647
- Vangl2: (TS17, RNA in situ) PMID:16487141; (TS21, western) PMID:23144463
- Vax2: (TS17, RNA in situ) PMID:20059953
- Vegfd (vascular endothelial growth factor D): (TS17, RNA in situ) PMID:12559492; (TS20, RNA in situ) PMID:9622638; 1 more
- Vps25: (TS17, RT-PCR) PMID:37573008; (TS17, western) PMID:37573008; 2 more
- Vps26c: (TS17, RNA in situ) PMID:12466854; (TS22, RNA in situ) PMID:12466854
- Vps36 (vacuolar protein sorting 36): (TS19, western) PMID:37573008; (TS17, western) PMID:37573008; 2 more
- Vps37a: (TS19, RT-PCR) PMID:37573008; (TS19, western) PMID:37573008; 2 more
- Vps4a: (TS17, RT-PCR) PMID:37573008; (TS19, RT-PCR) PMID:37573008; 2 more
- Vps72: (TS19, RNA in situ) PMID:20059953
- Vsnl1: (TS17, RNA in situ) PMID:16870172
- Vta1: (TS17, western) PMID:37573008; (TS19, western) PMID:37573008
- Wasf1: (TS20, knock-in reporter) PMID:12716942; (TS23, knock-in reporter) PMID:12716942
- Wdr11: (TS20, RNA in situ) PMID:20887964; (TS21, RNA in situ) PMID:20887964
- Wdr4: (TS17, RNA in situ) PMID:12466854
- Wdr83: (TS20, immunohistochemistry) PMID:37509073
- Wfikkn2: (TS20, RNA in situ) PMID:22937083; (TS19, RNA in situ) PMID:22937083
- Wif1: (TS19, RNA in situ) PMID:20510229
- Wnt10a: (TS23, northern) PMID:8875992; (TS20, northern) PMID:8875992
- Wnt10b (WNT family member 10B): (TS20, northern) PMID:8875992; (TS23, northern) PMID:8875992
- Wnt2b (wingless-type MMTV integration siteWNT): (TS19, RNA in situ) PMID:11507767; (TS17, RNA in situ) PMID:11507767
- Wnt3: (TS21, RNA in situ) PMID:24852367; (TS15, RNA in situ) PMID:24852367; 4 more
- Wnt5a: (TS20, RNA in situ) PMID:12413903; (TS20, RNA in situ) PMID:10021340; 4 more
- Wnt7a (WNT family member 7A): (TS18, RNA in situ) PMID:9778510; (TS19, RNA in situ) PMID:20510229; 1 more
- Wrnip1: (TS23, RNA in situ) PMID:21267068
- Wtip: (TS15, RNA in situ) PMID:19785987; (TS19, RNA in situ) PMID:19785987; 1 more
- Wwp1 (WW domain containing E3 ubiquitin protein ligase 1): (TS19, RNA in situ) PMID:20059953
- Wwtr1: (TS23, RNA in situ) PMID:21267068; (TS19, RNA in situ) PMID:20059953
- Yaf2: (TS16, RNA in situ) PMID:14557078
- Ybey: (TS17, RNA in situ) PMID:12466854
- Ybx1: (TS19, RNA in situ) PMID:20059953; (TS17, RNA in situ) PMID:20059953; 2 more
- Ybx3: (TS17, RNA in situ) PMID:20059953; (TS15, RNA in situ) PMID:20059953
- Ywhah: (TS17, RNA in situ) PMID:9738002; (TS19, RNA in situ) PMID:9738002
- Ywhaq (tyrosine 3-monooxygenase/tryptophan 5-monooxygenase activation protein theta): (TS17, RNA in situ)
- Ywhaz: (TS17, RT-PCR) PMID:17911046
- Yy1: (TS16, RNA in situ) PMID:11861914; (TS20, RNA in situ) PMID:11861914; 3 more
- Zbp1: (TS20, western) PMID:40834068
- Zbtb16: (TS17, RNA in situ) PMID:8541544; (TS17, RNA in situ) PMID:20059953
- Zbtb17: (TS19, RNA in situ) PMID:20059953
- Zbtb18 (zinc finger and BTB domain containing 18): (TS21, RNA in situ) PMID:22119643
- Zbtb9: (TS19, RNA in situ) PMID:20059953
- Zdhhc1 (zinc finger, DHHC domain containing 1): (TS19, RNA in situ) PMID:20059953
- Zeb1 (zinc finger E-box binding homeobox 1): (TS19, knock-in reporter) PMID:42121129; (TS17, knock-in reporter) PMID:16598713; 1 more
- Zeb2: (TS19, RNA in situ) PMID:20059953
- Zfp105: (TS19, RNA in situ) PMID:20059953
- Zfp125 (zinc finger protein 125): (TS25, RT-PCR) PMID:10196477; (TS21, northern) PMID:10196477; 2 more
- Zfp146: (TS19, RNA in situ) PMID:20059953
- Zfp148: (TS19, RNA in situ) PMID:20059953
- Zfp180: (TS19, RNA in situ) PMID:20059953; (TS17, RNA in situ) PMID:20059953
- Zfp219: (TS19, RNA in situ) PMID:20059953; (TS17, RNA in situ) PMID:20059953
- Zfp24 (zinc finger protein 24): (TS20, RNA in situ) PMID:18096443; (TS19, RNA in situ) PMID:18096443; 5 more
- Zfp248: (TS19, RNA in situ) PMID:20059953
- Zfp281: (TS17, RNA in situ) PMID:20059953; (TS19, RNA in situ) PMID:20059953
- Zfp282: (TS19, RNA in situ) PMID:20059953
- Zfp326 (zinc finger protein 326): (TS19, RNA in situ) PMID:10798446; (TS19, RNA in situ) PMID:20059953; 2 more
- Zfp36l1: (TS23, RNA in situ) PMID:21267068; (TS17, RNA in situ) PMID:20059953; 1 more
- Zfp385a: (TS19, RNA in situ) PMID:20059953; (TS15, knock-in reporter) PMID:10585558
- Zfp398: (TS17, RNA in situ) PMID:20059953; (TS19, RNA in situ) PMID:20059953; 1 more
- Zfp422: (TS19, RNA in situ) PMID:20059953; (TS17, RNA in situ) PMID:20059953; 1 more
- Zfp423: (TS15, RNA in situ) PMID:20059953; (TS19, RNA in situ) PMID:20059953; 3 more
- Zfp438: (TS19, RNA in situ) PMID:20059953
- Zfp446: (TS19, RNA in situ) PMID:20059953
- Zfp462: (TS15, RNA in situ) PMID:20059953; (TS19, RNA in situ) PMID:17353115; 5 more
- Zfp521: (TS19, RNA in situ) PMID:20059953
- Zfp536: (TS23, RNA in situ) PMID:21267068
- Zfp574: (TS19, RNA in situ) PMID:20059953
- Zfp62: (TS25, northern) PMID:8808410; (TS21, RNA in situ) PMID:8808410; 1 more
- Zfp647: (TS19, RNA in situ) PMID:20059953; (TS20, western) PMID:19258395
- Zfp667: (TS17, RNA in situ) PMID:20059953
- Zfp692: (TS17, RNA in situ) PMID:20059953
- Zfp704: (TS19, knock-in reporter) PMID:17693064
- Zfp740: (TS17, RNA in situ) PMID:20059953; (TS19, RNA in situ) PMID:20059953
- Zfp764: (TS19, RNA in situ) PMID:20059953
- Zfp775: (TS19, RNA in situ) PMID:20059953
- Zfp958: (TS19, RNA in situ) PMID:20059953
- Zfp972: (TS19, RNA in situ) PMID:20059953
- Zic2: (TS19, RNA in situ) PMID:20059953
- Zic3: (TS20, RNA in situ) PMID:26294094; (TS21, RNA in situ) PMID:26294094; 8 more
- Zic5: (TS14, RNA in situ) PMID:11044622
- Zik1 (zinc finger protein interacting with K protein 1): (TS19, RNA in situ) PMID:20059953
- Zim1: (TS17, RNA in situ) PMID:20059953
- Zmiz1: (TS20, RNA in situ) PMID:18053775; (TS19, RNA in situ) PMID:18053775
- Zmiz2: (TS19, RNA in situ) PMID:18053775; (TS20, RNA in situ) PMID:18053775
- Znrd2: (TS24, northern) PMID:10512749

Structure: limb
Identifier: EMAPA:16405
Parent terms: is a appendage
Child terms with annotated genes: forelimb (2959); hindlimb (3384); limb musculature (878); limb skeleton (1255); limb mesenchyme (1554); limb ectoderm (281); limb epithelium (90); limb skin (151); limb bone (1250); limb long bone (1225); limb joint (131); limb segment (2424); limb nerve (13); limb connective tissue (8); limb tendon (38); limb tendon primordium (11)
